TG(22:1(13Z)/22:0/22:2(13Z,16Z))
Homo sapiens, Harmonizome dataset HMDB Metabolites of Enzymes

Link: http://www.hmdb.ca/metabolites/HMDB51500
Set type: metabolite
Association: protein-metabolite associations by manual literature curation
Measurement: association by literature curation

Genes (34):
P4HB, LPL, MOGAT2, APOA4, PNLIPRP2, APOB, PNPLA4, CETP, DGAT1, APOA1, MTTP, APOA5, MOGAT3, PLB1, APOC3, LIPA, CEL, CES1, MGLL, MOGAT1, LIPC, LIPG, CPT1A, LIPF, PNPLA3,
PNLIP, CPT2, CPT1B, DGAT2, LIPE, PNLIPRP1, APOE, CD36, SLC27A1
